# IMP dehydrogenase activity

Organism: Pseudomonas aeruginosa PAO1
Source: Gene Ontology annotations
Aspect: molecular function
Evidence codes: IBA biological aspect of ancestor; IEA electronic annotation

Catalysis of the reaction: inosine 5'-phosphate + NAD+ + H2O = xanthosine 5'-phosphate + NADH + H+.

Genes annotated directly (1):
- guaB (inosine 5'-monophosphate dehydrogenase): enables, IEA; IBA

Identifier: GO:0003938
Parent terms: is a oxidoreductase activity, acting on the CH-OH group of donors, NAD or NADP as acceptor
